Organism: Homo sapiens
Source: miEAA, NPInter mature

microRNAs (32):
- hsa-miR-10a-3p
- hsa-miR-10b-3p
- hsa-miR-1197
- hsa-miR-1298-5p
- hsa-miR-144-3p
- hsa-miR-188-3p
- hsa-miR-196b-3p
- hsa-miR-199a-5p
- hsa-miR-199b-5p
- hsa-miR-205-5p
- hsa-miR-216a-3p
- hsa-miR-27b-3p
- hsa-miR-28-3p
- hsa-miR-3129-5p
- hsa-miR-320b
- hsa-miR-320c
- hsa-miR-320d
- hsa-miR-330-3p
- hsa-miR-338-3p
- hsa-miR-339-5p
- hsa-miR-361-3p
- hsa-miR-365a-3p
- hsa-miR-365b-3p
- hsa-miR-3681-3p
- hsa-miR-4429
- hsa-miR-4458
- hsa-miR-4500
- hsa-miR-485-3p
- hsa-miR-495-3p
- hsa-miR-5688
- hsa-miR-6866-3p
- hsa-miR-6884-5p

microRNA set: WRAP73
